Organism: Homo sapiens
Source: Enrichr library DisGeNET
Set type: genes associated with a disease
Resource: https://www.disgenet.org

Genes (17):
CAVIN1, LAMA2, LPIN2, RYR1, AMPD1, LPIN1, STIM1, ACADVL, LPIN3, FKRP, PGAM2, PHKA1, PYGM, DMD, AMPD3, TRIM32, CAV3

Gene set: Exercise-induced myalgia
